microRNA set: neural fold elevation formation (GO:0021502)
Species: Mus musculus
Database: miEAA, GO Annotations indirect mature

microRNAs (12):
- mmu-miR-101a-3p
- mmu-miR-101b-3p
- mmu-miR-106a-5p
- mmu-miR-107-3p
- mmu-miR-129-5p
- mmu-miR-144-3p
- mmu-miR-17-3p
- mmu-miR-199a-5p
- mmu-miR-20b-5p
- mmu-miR-210-3p
- mmu-miR-31-5p
- mmu-miR-5101
